Organism: Caenorhabditis elegans
Source: Alliance of Genome Resources disease annotations
Evidence codes: IEA electronic annotation

Associated genes (3):
- sul-2 (Sulfatase N-terminal domain-containing protein): implicated via orthology, IEA based on Arsa (Mmu)
- spp-8 (Saposin B-type domain-containing protein): implicated via orthology, IEA based on PSAP (Hsa), Psap (Mmu)
- spp-10 (Saposin B-type domain-containing protein): implicated via orthology, IEA based on PSAP (Hsa), Psap (Mmu)

Disease: metachromatic leukodystrophy
A sphingolipidosis characterized by the accumulation of sulfatides in cells, especially the myelin producing cells of the nervous system.
Identifier: DOID:10581
Synonyms: ARSA deficiency; arylsulfatase A deficiency; Arylsulfatase A Deficiency Disease; Cerebral sclerosis, Diffuse, Metachromatic Form; cerebroside sulfatase deficiency; Cerebroside Sulphatase Deficiency Disease
Parent terms: is a sphingolipidosis; is a Sulfatidosis; is a Hereditary Central Nervous System Demyelinating Diseases
Child terms with annotated genes: combined saposin deficiency (2)
